Organism: Homo sapiens
Source: Alliance of Genome Resources disease annotations
Evidence codes: IAGP association of genotype and phenotype

Associated genes (1):
- MTFMT (mitochondrial methionyl-tRNA formyltransferase): implicated, IAGP

Disease: combined oxidative phosphorylation deficiency 15
A combined oxidative phosphorylation deficiency that has material basis in homozygous or compound heterozygous mutation] in the MTFMT gene on chromosome 15q22.31.
Identifier: DOID:0111491
Synonyms: COMBINED OXIDATIVE PHOSPHORYLATION DEFECT TYPE 15; COXPD15
Parent terms: is a autosomal recessive disease; is a combined oxidative phosphorylation deficiency
